Organism: Candidozyma auris
Source: Gene Ontology annotations
Aspect: molecular function
Evidence codes: IEA electronic annotation

Genes annotated directly: enables, IEA (4):
B9J08_003774, B9J08_004726, B9J08_004932, CJI97_001498

Further genes annotated to more specific terms (47):
CJI97_003541, B9J08_001343, B9J08_002946, CJI97_003846, B9J08_004463, B9J08_000094, B9J08_003535, B9J08_001149, B9J08_000488, B9J08_001898, CJI97_005016, CJI97_000898, CJI97_001968, CJI97_003496, B9J08_000364, B9J08_000499, B9J08_002675, B9J08_001972, B9J08_002197, B9J08_002793, B9J08_003720, B9J08_001501, B9J08_000045, B9J08_003189, B9J08_004425,
B9J08_001105, B9J08_005370, B9J08_001813, B9J08_005310, B9J08_001675, B9J08_000573, CJI97_002619, B9J08_005357, B9J08_003272, B9J08_001236, CJI97_001501, B9J08_001260, B9J08_004791, CJI97_005559, B9J08_002030, B9J08_002832, CJI97_002066, B9J08_003467, B9J08_002424, B9J08_004401, B9J08_000907, CJI97_000092

GO term: ATP-dependent activity, acting on DNA
Catalytic activity that acts to modify DNA, driven by ATP hydrolysis.
Identifier: GO:0008094
Synonyms: adenosinetriphosphatase (DNA-dependent); ATPase activity, acting on DNA; ATPase, acting on DNA; DNA dependent ATPase activity; DNA-dependent adenosinetriphosphatase activity; DNA-dependent ATPase activity
Parent terms: is a catalytic activity, acting on DNA; is a ATP-dependent activity
Child terms with annotated genes: DNA helicase activity (19); DNA clamp loader activity (1); DNA topoisomerase type II (double strand cut, ATP-hydrolyzing) activity (3); DNA/RNA helicase activity (4); ATP-dependent protein-DNA unloader activity (2); ATP-dependent chromatin remodeler activity (17); ATP-dependent DNA damage sensor activity (7)
